Relations of Homo sapiens ZMYM2 in MSigDB transcription factor motif sets, through Pathway Commons

ZMYM2 has its expression controlled by AHR; ATF2; ATF3; CREB1; E2F1; EGR1; EGR2; EGR3; EGR4; FOXO4; GATA1; GTF3A; HNF1A; JUN; KAT2B; MAZ; MEF2A; MYB; MYOD1; NF1; NRF1; PAX3; PAX4; PCBP1; RB1.
ZMYM2 has its expression controlled by REPIN1; RXRB; SOX5; SP1; SPZ1; SRY; TFDP1; UBP1; VDR; ZIC1.